Structure: lateral valvula cerebelli
Species: Danio rerio
Database: Alliance of Genome Resources curated wild-type expression
Description: Lateral division of the valvula cerebelli.
Identifier: ZFA:0000532
Synonyms: lateral division; valvula cerebelli, pars lateralis
Parent terms: is a anatomical entity; is a multi-tissue structure; part of valvula cerebelli
Aspect: zebrafish anatomy

Genes expressed here (22):
- opn8b (opsin 8, group member b): (Adult, RNA in situ) PMID:26450929
- septin5b (septin 5b): (Adult, RNA in situ) PMID:28261064
- opn6b (opsin 6, group member b): (Adult, RNA in situ) PMID:26450929
- septin3 (septin 3): (Adult, RNA in situ) PMID:28261064
- opn8c (opsin 8, group member c): (Adult, RNA in situ) PMID:26450929
- opn6a (opsin 6, group member a): (Adult, RNA in situ) PMID:26450929
- opn8a (opsin 8, group member a): (Adult, RNA in situ) PMID:26450929
- prkcab (protein kinase C, alpha, b): (Larval:Day 5, RNA in situ) PMID:29341136; (Larval:Protruding-mouth, RNA in situ) PMID:29341136
- opn7d (opsin 7, group member d): (Adult, RNA in situ) PMID:26450929
- opn7b (opsin 7, group member b): (Adult, RNA in situ) PMID:26450929
- pcdh19 (protocadherin 19): (Adult, RNA in situ) PMID:25612302
- septin5a (septin 5a): (Adult, RNA in situ) PMID:28261064
- slc17a6a (solute carrier family 17 member 6a): (Adult, RNA in situ) PMID:25466900
- opn7a (opsin 7, group member a): (Adult, RNA in situ) PMID:26450929
- nptx2a (neuronal pentraxin 2a): (Adult, RNA in situ) PMID:25466900
- pikfyve (phosphoinositide kinase, FYVE finger containing): (Adult, RNA in situ) PMID:18558518
- slco1c1 (solute carrier organic anion transporter family, member 1C1): (Adult, RNA in situ) PMID:31797746
- opn7c (opsin 7, group member c): (Adult, RNA in situ) PMID:26450929
- rbfox1 (RNA binding fox-1 homolog 1): (Adult, RNA in situ) PMID:38374212
- cdh6 (cadherin 6): (Adult, RNA in situ) PMID:25612302
- armc9 (armadillo repeat containing 9): (Adult, RNA in situ) PMID:28625504
- atxn7 (ataxin 7): (Adult, RNA in situ) PMID:23226359
